Organism: Homo sapiens
Source: UniBind robust binding sites (part 9 of 10)
Method: ChIP-seq peaks with a well-placed motif match, within 1000 bases of a transcription start site; from most of the collection's experiments

Genes with a site, most supported first, continued:
AQP5, RNU6-769P, ENSG00000271490, HIGD1C, BIN2, AC068987.3, KRT7, KRT87P, ENSG00000284883, KRT86, ENSG00000257830, KRT81, AC121757.1, KRT71, SOAT2, RNU6-333P, LOC122455340, MYG1-AS1, NPFF, HOXC13, HOXC10, ENSG00000251151, ENSG00000273049, MIR196A2, SCAT2,
AC078778.1, MIR148B, ENSG00000258086, AC079313.2, ENSG00000289854, ZNF385A, PDE1B, PPP1R1A, ITGA7, ENSG00000289965, GDF11, ENSG00000257390, SUOX, AC034102.8, COQ10A, SNORD59A, SDR9C7, LOC390332, ACKR5, LRP1, NXPH4, DCTN2, PIP4K2C, CDK4, AVIL,
SLC16A7, RPS3P6, AC078789.1, ENSG00000257332, AC084357.2, AC078962.2, MIR548C, MIR548Z, AC078962.1, LINC02389, AC135895.1, ENSG00000255866, AC090023.2, ENSG00000257818, AC020656.2, LYZ, AC020656.1, RPS26P45, ENSG00000279551, RAB3IP-DT, ENSG00000289283, PTPRR, AC025575.2, LGR5, AC089984.1,
ENSG00000236333, AC090503.1, ENSG00000198923, AC011611.2, PHLDA1-AS1, ENSG00000258304, AC079030.1, ENSG00000257835, AC073569.3, RNA5SP363, SNRPGP20, LIN7A, AC089998.2, SLC6A15, LOC100129589, ENSG00000289384, ENSG00000252850, LOC105369887, LINC02458, RNU6-148P, ENSG00000258148, LINC02823, ENSG00000258224, LINC02404, ENSG00000205056,
AC138123.1, AC012464.2, ENSG00000257847, VEZT, FGD6, AMDHD1, CCDC38, HAL, ENSG00000257878, RN7SKP11, ENSG00000257514, ENSG00000258230, RNA5SP368, AC084398.2, STAB2, MIR3922, ENSG00000289387, AC079174.1, RNU7-94P, ENSG00000257119, ABTB3, RNA5SP371, ENSG00000289344, LOC196469, AC008119.1,
TMEM119, AC087893.2, SVOP, ENSG00000279630, ENSG00000256262, FOXN4, AC084876.1, BRAP, ACAD10, ENSG00000257767, ENSG00000257624, AC089999.2, ENSG00000288863, SDS, TBX5, TBX5-AS1, AC026765.2, AC012157.2, MIR620, MED13L, AC079384.2, AC079384.1, AC125603.4, AC084291.1, PEBP1,
AC087885.1, AC004263.2, PLA2G1B, TRIAP1, GATC, CABP1, ACADS, ENSG00000286493, HNF1A-AS1, OASL, ENSG00000256963, LOC124903037, ENSG00000256742, SETD1B, BCL7A, B3GNT4, RPL21P1, ENSG00000257097, AC026333.3, ENSG00000280381, AC145423.3, RILPL1, DNAH10, ENSG00000250091, ENSG00000280354,
ENSG00000280444, ENSG00000279500, ENSG00000279343, AC063926.1, ENSG00000279940, ENSG00000279993, ENSG00000280217, AC092850.2, AC073578.5, ENSG00000279153, ULK1, ENSG00000279283, EP400P1, IL17D, AL161772.1, ENSG00000236953, ENSG00000234685, ENSG00000262619, RPLP1P13, MTCO3P2, SPATA13-AS1, ATP12A, ENSG00000276958, AL159978.1, ENSG00000223782,
RNU6-63P, ENSG00000122043, LINC00426, ENSG00000236094, LOC105370152, AL161891.1, CCNA1, ENSG00000215486, RFXAP, SMAD9, ENSG00000274549, ENSG00000225350, ZDHHC4P1, ENOX1, AL162713.1, AL162713.2, NRAD1, MIR8079, AL589745.2, ENSG00000277831, ENSG00000280357, LRRC63, RN7SKP5, RNU2-6P, ENSG00000205105,
LINC00562, ENSG00000233456, CYSLTR2, MLNR, CDADC1, ENSG00000288743, ARL11, CCDC70, UTP14C, PCDH17, ENSG00000223815, LINC00434, LINC00395, LOC101927072, RPL21P109, DACH1, LINC00393, ENSG00000223880, ENSG00000223458, KCTD12, AC000403.1, ACOD1, ENSG00000281721, AL162493.1, HNRNPA1P29,
ENSG00000289204, RNA5SP37, ENSG00000271625, FTLP8, ENSG00000271437, RPL7L1P12, GAPDHP22, ENSG00000218502, GPR18, GPR183, HMGB3P4, CLYBL, CLYBL-AS2, AL137139.2, ZIC5, ZIC2, LOC107984574, ITGBL1, ENSG00000234445, POGLUT2, SLC10A2, SNORD31B, NALF1, ENSG00000229938, LINC00676,
AL162497.1, ENSG00000289010, ENSG00000290808, ENSG00000235280, F7, F10-AS2, PROZ, TFDP1, OR11G1P, ANG, RNASE4, ENSG00000259171, ENSG00000258963, EDDM3A, RNASE1, RNASE2, MIR6717, AL161668.2, LINC00641, AL161747.2, TRAV3, LOC100419912, TRAV24, TRAV29DV5, TRAV40,
TRAV41, TRDV3, TRAJ35, TRAJ34, TRAJ22, TRAJ19, TRAJ18, TRAJ17, TRAJ4, TRAJ3, REM2, ENSG00000279656, ENSG00000270433, ENSG00000290642, EFS, IL25, ENSG00000273618, ENSG00000270618, CPNE6, PCK2, AL136295.2, TGM1, DHRS1, NOP9, AL161663.2,
LINC02293, ENSG00000257126, AL133372.2, SYF2P1, COCH, GPR33, ENSG00000259086, RPL23AP8, ENSG00000258493, MBIP, AL132857.1, LINC00517, GEMIN2, ENSG00000258671, ENSG00000258536, LOC101927483, ENSG00000258568, POLE2, MIR6076, RN7SKP193, ABHD12B, LINC00640, ENSG00000258694, PTGDR, ENSG00000258503,
AL365295.1, BMP4, LOC124903317, CNIH1, CGRRF1, FBXO34, FBXO34-AS1, PELI2, AL138995.1, ENSG00000258592, LINC00216, TOMM20L, ENSG00000258658, GPR135, JKAMP, RTN1, KCNH5, AL139022.2, MIR4706, MAX-AS1, ENSG00000289208, PIGH, RDH12, ENSG00000271697, RPL7AP5,
ENSG00000258477, RPL12P7, ENSG00000289180, AL391262.1, ENSG00000274397, MAP3K9-DT, AC004825.2, AC004817.2, AC004817.1, SNORD56B, AL392024.1, ENSG00000258813, AC005280.1, ACOT1, ACOT2, ACOT6, AC005225.2, RNU6-240P, AC006146.1, PNMA1, ENSG00000270576, AC005479.2, PROX2, MLH3, RNU4ATAC14P,
AF111167.1, ENSG00000289340, ENSG00000258740, ENSG00000242951, AC016526.2, ESRRB, ENSG00000258566, RN7SKP17, ENSG00000243225, AC007686.4, AC007686.5, ENSG00000258452, ENSG00000258915, ENSG00000205579, AL049775.2, TTC7B-AS2, LINC02321, AL135818.2, AL135818.3, ENSG00000279286, ENSG00000258774, TC2N, ATXN3, PRIMA1, CCDC197,
PPP4R4, SERPINA2, SERPINA1, SERPINA5, TCL1A, AL355102.1, AL355102.5, ENSG00000259059, AL137786.3, AL049833.1, AL132796.2, ENSG00000258581, MEG3, MIR770, ENSG00000275134, SNORD113-3, SNORD114-5, LOC124903418, ENSG00000200832, LOC124903417, LOC124903420, SNORD114-29, ENSG00000225746, MIR379, MIR380,
MIR299, MIR1197, MIR494, MIR1193, MIR495, MIR543, MIR654, MIR376C, MIR376A2, MIR496, ENSG00000223403, LOC124903386, ENSG00000259023, DIO3OS, RNU6-790P, ENSG00000259161, LINC02323, RN7SL546P, RPL23AP11, ENSG00000270705, AL161669.3, CKB, RNU4-68P, LINC02691, ENSG00000213159,
LINC02280, ADSS1, AL583722.2, MTA1, MTA1-DT, IGHJ2, IGHJ1, IGHJ1P, IGHD7-27, FAM30A, IGHD1-1, IGHV6-1, IGHVIII-5-2, ENSG00000282651, IGHV3-21, IGHVII-22-1, IGHVIII-26-1, IGHVIII-38-1, IGHV3-52, IGHV3-57, IGHV1-58, IGHV4-61, IGHVII-60-1, IGHVII-65-1, IGHV4-80,
CHEK2P2, AC026495.1, AC023310.4, ENSG00000279628, ENSG00000290326, GOLGA6L2, RNA5SP390, MIR4715, GABRA5, GABRG3, ENSG00000259300, WHAMMP4, RNU6-466P, ENSG00000259720, MIR211, CHRNA7, GREM1, ENSG00000288726, ENSG00000215296, RYR3-DT, ACTC1, ENSG00000280396, AC021231.1, MIR4510, MIR8063,
AC078909.1, ENSG00000288808, ENSG00000278621, PLCB2, CCDC9B, ENSG00000223313, AC020661.2, LTK, MIR626, AC073657.1, SPTBN5, PLA2G4F, AC018362.1, ENSG00000246283, TMEM62, TGM5, FRMD5, TERB2, DUOXA1, GATM, AC025580.3, ENSG00000259342, SLC30A4, AC090527.3, AC068722.2,
LOC105370802, ENSG00000287439, RN7SL577P, SECISBP2L, ENSG00000259545, RLIMP3, ATP8B4-AS1, ATP8B4, SLC27A2, ENSG00000259678, SCG3, ENSG00000259296, AC090970.1, ENSG00000231169, ONECUT1, ENSG00000259301, PYGO1, ENSG00000285805, RFX7, RNU6-1287P, ENSG00000260870, GCOM1, MYZAP, ENSG00000289948, LIPC,
ENSG00000199730, ENSG00000278513, MIR2116, RPL21P117, GCNT3, ENSG00000259466, MIR8067, TLN2-AS2, AC087612.1, CA12, PCLAF, ENSG00000259316, ENSG00000248415, ENSG00000259635, RBPMS2, ANKDD1A, AC103691.2, MTFMT, SLC51B, CILP, PARP16, MEGF11, AC013564.1, ITGA11, MIR4312,
ANP32A, ENSG00000259286, SPESP1, SPESP1-NOX5, AC027088.2, ENSG00000259191, ENSG00000259215, AC026583.1, AC048383.1, LINC02204, GRAMD2A, ENSG00000273025, ENSG00000243007, AC100827.4, INSYN1, ENSG00000286696, CYP1A1, LMAN1L, RN7SL278P, PSTPIP1, TSPAN3, LINGO1-AS2, TBC1D2B, SH2D7, ENSG00000259562,
ENSG00000290426, LOC646938, ENSG00000279235, RASGRF1-AS1, RASGRF1, ENSG00000287408, ENSG00000260674, RNU6-667P, ENSG00000288592, ARNT2-DT, ENSG00000270919, MIR5572, RNU6-380P, AC023302.1, ENSG00000279834, CFAP161, IL16, STARD5, LOC105370921, ENSG00000289703, CPEB1, CPEB1-AS1, TM6SF1, AC024270.5, AC024270.3,
ADAMTSL3, AC048382.1, ENSG00000285667, ALPK3, LOC124900361, LOC727751, MIR548AP, ENSG00000261077, ENSG00000259569, ENSG00000260275, ENSG00000279708, AC013391.3, ANPEP, ENSG00000259677, MIR5009, ZNF710, ENSG00000259746, FES, PRC1-AS1, ENSG00000258741, ENSG00000258611, AC108457.1, AC112693.1, ENSG00000258476, NOP35P1,
LINC00924, ENSG00000259702, AC012409.4, ENSG00000259275, LINC02253, LINC02251, AC118658.1, ENSG00000287191, ENSG00000259621, SYNM, ENSG00000259475, ENSG00000259205, LOC102723335, ALDH1A3, AC015712.7, LRRK1, AC019254.1, CHSY1, PCSK6, LOC124903567, LINC02348, TARS3, DDX11L10, HBQ1, ENSG00000286901,
RGS11, AXIN1, NME4, RAB11FIP3, CAPN15, ENSG00000277142, MSLN, AC009041.4, CACNA1H, TPSP2, AL031709.1, ENSG00000278987, MIR3177, HS3ST6, SYNGR3, AC009065.5, AC106820.6, AC106820.4, AMDHD2, CEMP1, ENSG00000279162, PRSS33, PRSS30P, FLYWCH2, AC004233.1,
AC004233.2, RNU1-22P, OR1F1, ZNF200, C16orf90, RPL18P12, DNASE1, AC005736.2, ADCY9, TFAP4, GLIS2-AS1, AC023830.3, C16orf96, UBALD1, AC020663.2, SMIM22, AC020663.3, RNU7-63P, LITAFD, ATF7IP2, AC027277.2, LOC105371079, CIITA, PRM1, MIR548H2,
RMI2, LOC105371083, SNX29, NPIPB2, AC007601.2, MIR4718, NOMO1, AC026401.1, AC026401.2, ENSG00000279620, AC009152.6, AC009152.1, AC138811.1, TMC7, ENSG00000260430, TMC5-AS1, THUMPD1, AC005632.6, AC005632.3, IGSF6, ENSG00000257408, ENSG00000290675, NPIPB5, AC008870.1, AC012317.1,
PRKCB, ENSG00000279276, MIR1273H, ENSG00000262587, LCMT1P1, IL21R-AS1, TPRKBP2, RNY1P10, SBK1, LOC124903670, APOBR, SULT1A1, AC145285.2, ENSG00000252461, NPIPB11, AC009133.4, SEZ6L2, ASPHD1, TAOK2, DOC2A, TLCD3B, SMG1P5, TBC1D10B, ZNF764, ENSG00000260678,
BCL7C, MIR762, AC135050.1, ENSG00000280160, BCKDK, PRSS36, AC009088.1, ITGAM, ITGAX, TGFB1I1, ENSG00000280132, AC026471.3, AHSP, AC002519.1, ENSG00000259897, AC018558.1, ENSG00000269622, ENSG00000280376, ABCC12, LONP2, MRPS21P8, ADCY7, ENSG00000260249, AC007728.3, LINC02168,
LINC02128, SALL1, LOC105371256, LINC00919, LINC02180, MTCH2P4, MPHOSPH10P1, ENSG00000279344, LINC02140, LOC105371272, IRX5, ENSG00000289307, ENSG00000259725, LPCAT2, CAPNS2, ENSG00000260765, CES1, MT1E, MT1JP, MT1A, ENSG00000205361, ENSG00000291095, MT1IP, NUP93-DT, MIR138-2,
AC012181.1, ENSG00000260828, DRC7, MIR6772, LOC388282, MMP15, ENSG00000260658, LINC02126, BEAN1-AS1, CKLF, CKLF-CMTM1, CDH16, CES4A, ENSG00000289415, PHAF1, ELMO3, ENSG00000280163, RNU1-123P, TPPP3, AC027682.2, AC027682.3, AC027682.4, NRN1L, LCAT, ENSG00000289618,
AC020978.5, MIR6773, ENSG00000260441, ENSG00000279693, RNA5SP429, AC009137.2, ENSG00000271129, TMED6, ENSG00000259900, LOC100420066, NQO1-AS1, EXOSC6, MTSS2, ENSG00000279123, HYDIN, LOC105371335, CHST4, AC009097.3, ENSG00000283057, HP, HCCAT5, AC116667.2, RNU6-237P, CTRB1, ENSG00000280152,
CHST5, ENSG00000278926, LOC105371354, LOC112268165, RNA5SP431, MAF, LINC01229, MAFTRR, LINC01228, ARLNC1, AC092718.4, MIR7854, ENSG00000279681, HSD17B2, LOC101928392, CDH13, AC009063.1, HSDL1, DNAAF1, KCNG4, LINC00311, AC092377.1, AC092127.1, MIR1910, AC018695.8,
ENSG00000289932, MIR6774, FOXF1, FENDRR, AC136285.3, LOC100129215, ZNF469, ZFPM1, SNAI3, ENSG00000256982, ACSF3, SLC22A31, SPATA2L, VPS9D1-AS1, ENSG00000267048, ENSG00000198211, TUBB3, AC092143.2, DEF8, DBNDD1, DOC2B, LOC124903889, RPH3AL-AS1, RPH3AL, ENSG00000262294,
AC015853.2, ENSG00000262133, BHLHA9, PITPNA, RTN4RL1-AS1, MIR132, ENSG00000279340, ENSG00000272911, RAP1GAP2, RAP1GAP2-AS1, OR3A1, ASPA, ENSG00000262903, NCBP3, RN7SL774P, AC118754.2, PELP1, PELP1-DT, ZMYND15, C17orf107, CHRNE, ENSG00000227495, ZNF594, ZNF594-DT, AC087500.2,
SMIM48, WSCD1, LOC105371508, AC004706.1, MIR4520-1, MIR4520-2, TEKT1, SPICP3, ALOX12, AC040977.1, ASGR2, ASGR1, MIR324, AC003688.2, ACAP1, TNFSF12, TNFSF12-TNFSF13, SOX15, EFNB3, TMEM88, AC129492.2, MIR6883, ENSG00000271002, RNF222, CCDC42,
AC005291.2, DNAH9, MAP2K4, RPL21P122, MIR744, ARHGAP44, ARHGAP44-AS1, AC005304.2, MIR4731, AC005703.2, TEKT3, ENSG00000251537, AC005324.5, AC015922.2, AC015922.3, ENSG00000227790, ENSG00000290377, ADORA2B, AC002553.1, RNU6-862P, RN7SL442P, CENPV, AC022596.2, ENSG00000260328, RNU6-767P,
ENSG00000278864, ENSG00000290056, RASD1, ENSG00000273948, MIR33B, MIR6777, MYO15A, AC087164.1, SHMT1, EVPLL, FOXO3B, ZNF286B, TVP23B, SLC5A10, AC007952.4, SNORD3D, MFAP4, AC115989.1, ULK2, AC015726.2, AC004702.1, AC087393.2, LINC02693, ENSG00000274748, AC132825.2,
MTND1P15, LOC124900393, ENSG00000266190, LOC112267992, VTN, SLC46A1, AC015917.2, H3P41, ALDOC, RSKR, AC005726.1, AC010761.4, SEZ6, ENSG00000264031, TP53I13, ENSG00000290082, AC104564.4, RNU6-920P, RPL21P123, LOC124904117, AC127024.2, RN7SL138P, ENSG00000265743, RNF135, ENSG00000290858,
RNU6ATAC7P, ENSG00000265293, CDK5R1, LOC105371734, SPACA3, ENSG00000280349, ASIC2, AC024610.2, LIG3, AC004223.4, AC004223.2, NLE1, ENSG00000266981, SLFN12L, SLFN14, RASL10B, CCL5-AS1, HEATR9, CCL18, CCL3-AS1, CCL3, LOC105371749, ENSG00000275613, LHX1-DT, LOC105371757,
SRCIN1, RNA5SP440, MIR6779, FBXO47, ENSG00000280177, ENSG00000266101, CACNB1, STAC2, ENSG00000265460, PPP1R1B, SNORD124, MIR6884, MIR6866, RAPGEFL1, MIR6867, TOP2A, ENSG00000279806, ENSG00000264488, KRTAP2-4, KRTAP9-3, KRT35, AC019349.1, RNA5SP442, HAP1, FKBP10,
NT5C3B, C17orf113, RAB5C, ENSG00000267261, ENSG00000267658, AC099811.4, CAVIN1, MIR5010, ENSG00000280183, AOC3, RNU6-1137P, ARL4D, RNU6-470P, CD300LG, PPY, RUNDC3A, AC003043.1, ITGA2B, ENSG00000267384, MEIOC, GFAP, MIR6783, C1QL1, AC015936.2, RNA5SP443,
AC091132.2, ENSG00000264070, ENSG00000264589, MAPT-IT1, WNT3, OSBPL7, ENSG00000263798, ENSG00000289599, AC004477.2, SKAP1, HOXB2, HOXB7, PRAC1, PRAC2, MIR3185, ENSG00000273750, ENSG00000277542, HOXB13, AC091179.1, ENSG00000270781, ENSG00000251461, B4GALNT2, ENSG00000240995, FLJ40194, ZNF652,
ZNF652-AS1, RPL21P124, AC002401.4, TMEM92, ENSG00000279792, ENSG00000253102, ACSF2, EPN3, AC021491.3, ENSG00000290053, RPL5P33, AC005920.4, AC005920.1, AC005920.3, HLF, TMEM100, AC090618.1, NOG, AC007114.2, ENSG00000286732, ENSG00000279555, ENSG00000280028, RNU7-134P, CCDC182, AC015845.2,
ENSG00000286788, TSPOAP1, MIR142, ENSG00000278863, ENSG00000267318, RN7SL606P, AC005746.1, ENSG00000267280, ENSG00000239809, AC005821.2, MARCHF10, MARCHF10-DT, AC005972.3, AC005828.3, AC005828.4, ACE, ENSG00000125695, ENSG00000259333, CSHL1, GH1, PRR29-AS1, AC005803.1, ENSG00000265031, ENSG00000265982, ENSG00000272400,
ENSG00000232457, LINC02563, RNA5SP445, RNU6-928P, AC006947.1, LOC124900398, RPL17P41, AC005332.5, FAM20A, MIR4524B, MIR4524A, ABCA6, ENSG00000289371, ENSG00000228118, LINC02097, SOX9, LINC02003, LINC02074, DNAI2, LOC107985074, CD300C, ENSG00000236770, CD300H, CD300LD, ENSG00000264659,
CD300LF, NHERF1, ENSG00000266036, MIR3615, FADS6, OTOP2, HID1, CDR2L, AC022211.3, LLGL2, SMIM5, ITGB4, ENSG00000279382, RNF157-AS1, FOXJ1, ENSG00000267376, RNU6-24P, AANAT, AC015802.1, LOC122455342, AC005837.4, RNU6-97P, AC016168.4, MGAT5B, AC111182.2,
ENSG00000267506, LINC01987, TMC8, IL40, ENSG00000267624, LOC124900399, SCAT1, RBFOX3, MIR4739, LINC02078, AC100791.2, LINC01978, LINC01979, RPTOR, ENSG00000289764, LOC124904076, AC127496.3, ENSG00000280351, AC127496.5, LINC03048, AC110285.4, AC139149.1, MIR6786, SLC25A10, AC145207.2,
NOTUM, AC145207.7, DCXR, DCXR-DT, GPS1, RFNG, AC132938.2, AC124283.1, AC130371.1, ENSG00000288807, ENSG00000262898, ENSG00000279143, MIR8078, ROCK1P1, AP001178.1, ENOSF1, LPIN2, RNU7-25P, RPL21P127, AP001496.1, TMEM200C, LOC121725015, AP001021.3, L3MBTL4-AS1, MIR4317,
AP005210.2, PTPRM, AP001531.1, AP005899.2, TWSG1-DT, RNU2-27P, RNA5SP449, AP005271.1, AP006219.2, ENSG00000264503, ENSG00000267371, AP001120.1, IMPA2, ANKRD62, LOC100533852, ENSG00000267162, AP005264.4, RNU7-129P, ENSG00000267199, AP002439.1, AP005131.2, ENSG00000279962, ZNF519, FEM1AP2, MIR133A1,
ENSG00000289624, RBBP8-AS1, SLC35D4, RPL23AP77, TTC39C-AS1, HRH4, AC007922.3, PSMA8, RNU6-1289P, PCAT18, CDH2, AC090365.1, AC090506.1, AC021549.1, B4GALT6, KLHL14, ASXL3, ENSG00000267642, ENSG00000267797, AC015961.1, AC100781.1, MIR924HG, ENSG00000267088, SETBP1-DT, ENSG00000267101,
AC021517.2, SLC14A2, SLC14A1, ARK2C, ELOA2, ZBTB7C, CTIF, MIR4744, AC044840.1, LIPG, MRO, ENSG00000280098, C18orf54, STARD6, LINC01929, ENSG00000267325, AC009271.1, ENSG00000267146, AC027097.2, ATP8B1, MIR122HG, AC105105.1, ALPK2-AS1, AC104365.3, ZNF532,
MC4R, AC090409.2, RNF152, SERPINB10, DSEL, DSEL-AS1, RNU6-39P, ENSG00000264845, ENSG00000278971, LINC02582, AC079070.1, AC009704.3, LOC107985177, LINC01893, ZNF516, ZNF516-DT, ENSG00000279811, ENSG00000279433, LOC124904332, ENSG00000279077, ENSG00000267409, AC016588.2, MIER2, AC010641.2, CDC34,
PALM, MIR3187, AZU1, KISS1R, AC005379.1, AC005391.1, AC004528.2, ABCA7, ENSG00000290166, CBARP, ENSG00000267778, GAMT, APC2, PCSK4, MEX3D, AC012615.5, BTBD2, AMH, RNU6-993P, MIR7850, AC092068.1, TLE5, KF456478.1, ENSG00000289471, CELF5,
SMIM24, AC004637.1, ZFR2, AC016586.1, TMIGD2, TINCR, FUT6, VMAC, ENSG00000267314, CAPS, AC104532.2, ENSG00000267299, ENSG00000267415, ACER1, PSPN, AC010503.1, AC010503.2, AC008760.2, ENSG00000269761, ZNF557, MBD3L3, MCEMP1, ENSG00000269711, CD209, AC010336.3,
ENSG00000269153, LRRC8E, AC010336.2, CTXN1, ENSG00000269139, FBN3, AC022146.2, KANK3, MIR4999, HNRNPM, ENSG00000279827, MYO1F, ENSG00000267986, ADAMTS10, OR7G3, OR7H1P, ENSG00000283108, LOC124900430, UBL5, MIR5589, ICAM4-AS1, MIR1238, AP1M2, MIR199A1, ENSG00000267082,
ANGPTL8, PLPPR2, ELAVL3, ACP5, ENSG00000230310, RTBDN, AC092069.1, GADD45GIP1, AC007787.1, MRI1, RN7SL619P, C19orf67, SMIM46, AC011509.3, ENSG00000267147, DDX39A, AC008569.2, OR7A17, ENSG00000269678, OR7A11P, ENSG00000176923, CYP4F3, ENSG00000279198, HSH2D, CIB3,
ENSG00000280332, EPS15L1, ENSG00000289330, AC008764.5, AC008764.2, SIN3B, AC020908.1, PLVAP, CCDC194, HMGB3P29, AC010319.4, B3GNT3, IL12RB1, MAST3, CIST1, LRRC25, AC010335.1, FKBP8, TMEM59L, ENSG00000288837, ZNF90, ZNF486, ZNF626, ENSG00000269110, ZNF66,
ENSG00000289297, AC123912.1, AC123912.2, ZNF675, ZNF681, BNIP3P39, ENSG00000266906, AC008991.1, LOC124904682, ENSG00000267760, AC020912.1, TSHZ3, ENSG00000267662, ENSG00000288790, AC008738.5, CHST8, ENSG00000289539, WTIP, ENSG00000269811, ENSG00000279971, AC020907.4, HPN, FXYD3, FXYD7, HAMP,
LINC01531, AD000090.1, ATP4A, RBM42, PROSER3, ARHGAP33, NPHS1, APLP1, HCST, COX7A1, LINC00665, ZFP82, LINC01535, ZNF793, ZNF793-AS1, ZNF781, RYR1, MAP4K1-AS1, LGALS7B, RINL, FBXO27, NCCRP1, IFNL1, EID2B, AC011500.3,
ENSG00000269588, CLC, TTC9B, CCNP, RNU6-945P, BLVRB, NUMBL, CEACAM4, ENSG00000269354, CEACAM3, TMEM145, AC011497.1, RNU4-60P, CEACAM1, PSG8-AS1, CD177, LYPD3, ZNF428, ENSG00000267590, CEACAM20, CEACAM22P, ENSG00000288773, MIR8085, APOC1, AC011481.1,
RNU6-611P, NKPD1, TRAPPC6A, BLOC1S3, MARK4, GIPR, DMPK, NANOS2, ENSG00000269637, CCDC8, PNMA8C, STRN4, FKRP, NPAS1, C5AR2, DHX34, ENSG00000288827, SLC8A2, EHD2, PLA2G4C-AS1, AC008403.3, SACK1E, SEC1P, NTN5, MAMSTR,
FUT1, LOC105372432, NUCB1-AS1, BAX, LHB, SAXO3, ENSG00000269706, ENSG00000283251, KASH5, LOC101928295, SNORD35A, SNORD35B, CPT1C, AC011495.3, LOC105372435, ENSG00000269352, SIGLEC11, MYH14, NAPSA, LRRC4B, C19orf81, TMEM277P, KLK6, AC011483.1, KLK11,
AC011473.1, ENSG00000268849, ENSG00000290859, CD33, SIGLECL1, VSIG10L, LIM2, SIGLEC12, SIGLEC6, RPL9P33, SIGLEC5, SIGLEC14, FPR2, AC018755.5, ENSG00000288953, ZNF677, NLRP12, ENSG00000232220, CACNG6, ENSG00000276206, OSCAR, ENSG00000237017, LILRB5, LILRB2, MIR4752,
LILRA5, LILRA4, LAIR1, ENSG00000288742, LAIR2, LILRA1, LILRB1, ENSG00000225370, FCAR, NLRP7, ENSG00000243494, ENSG00000267265, RDH13, TNNI3, BRSK1, IL11, ENSG00000279063, ZNF784, AC008735.1, ENSG00000279794, AC006116.5, ENSG00000266907, AC006116.9, ZNF542P, ZFP28,
ZFP28-DT, ZNF835, PEG3, AC010326.3, ENSG00000270804, ZNF135, LOC105373346, LINC01875, ENSG00000228613, PXDN, ENSG00000289608, ENSG00000288786, COLEC11, AC010907.2, LOC100130731, LOC105373411, ENSG00000242136, ENSG00000244310, RNU4-73P, AC104794.3, LOC101929691, AC007314.1, LOC105373429, AC106875.2, ENSG00000226041,
RN7SKP168, RAD51AP2, AC079148.2, NT5C1B, NT5C1B-RDH14, SDC1, NDUFAF2P1, HS1BP3-IT1, ENSG00000271629, LOC107985792, KLHL29, RNU6-370P, FKBP1B, LOC124900541, EFR3B, DTNB, ENSG00000217643, ENSG00000217718, KIF3C, KCNK3, MAPRE3, AC013472.2, ABHD1, TCF23, CAD,
ENSG00000270846, FOSL2, FOSL2-AS1, SPDYA, AC097724.1, ENSG00000288553, CAPN13, CAPN14, XDH, DPY30, ENSG00000288937, NLRC4, YIPF4, CRIM1, CRIM1-DT, CDKL4, ENSG00000288992, RNU4-63P, LINC01914, KCNG3, ENSG00000289082, LINC02590, LOC107985876, ENSG00000286796, ENSG00000252804,
RN7SL531P, THADA, PLEKHH2, LINC01833, ENSG00000274547, ENSG00000276670, SIX2, AC093833.1, AC016722.1, AC093732.2, KCNK12, ENSG00000235369, STON1, ENSG00000228108, RNU6-433P, ENSG00000290071, EFEMP1, MIR216A, ENSG00000270569, RNU1-32P, LOC100422418, LOC124906013, ENSG00000242735, RAB1A, LINC03050,
LOC101927661, LINC02831, AC092431.1, PCYOX1, TEX261, LOC105374796, AC007881.2, RNU6-105P, ENSG00000289615, ENSG00000204872, ENSG00000280037, ENSG00000271536, BOLA3, BOLA3-DT, ENSG00000234521, TTC31, CCDC142, EVA1A-AS, AC010105.1, DNAH6, ENSG00000271014, GGCX, ENSG00000203363, RMND5A, RNF103-CHMP3,
CENPNP1, ENSG00000284879, MIR4435-1, ENSG00000289429, THNSL2, FOXI3, EIF2AK3-AS1, ENSG00000290104, IGKV5-2, IGKV2D-30, IGKV6D-41, KMT5AP2, ENSG00000291142, ENSG00000288960, PROM2, ASTL, STARD7, ENSG00000204685, LOC105373496, CNNM4, ANKRD23, SEMA4C, ENSG00000235833, ANKRD36B, ENSG00000235734,
YWHAQP5, LINC02611, AC079447.1, C2orf15, LINC01849, RNF149, MIR5696, PRCPP1, ENSG00000289167, SLC9A4, ENSG00000277527, MRPS9-AS1, TGFBRAP1, WASF1P1, SULT1C5P, SH3RF3, AC011753.2, MIR4435-2HG, MERTK, RN7SL297P, SLC30A6P1, AC012442.1, ENSG00000231747, NT5DC4, ENSG00000227368,
ENSG00000234174, MIR1302-3, LOC124907878, ENSG00000236255, LOC102723413, AC009303.3, RN7SL111P, MARCO, AC012363.1, INHBB, AC073257.2, GLI2, LOC124907880, AC067960.1, TFCP2L1, LINC01823, AC110926.2, CYP27C1, AC010976.1, TEKT4P3, ENSG00000223349, ENSG00000290700, MIR4784, ENSG00000288031, CDRT15P3,
AC093787.2, GPR39, LYPD1, NCKAP5, TMEM163, ENSG00000287463, VDAC2P4, MIR128-1, AC068492.1, RN7SKP141, KYNU, AC079793.1, ENSG00000231758, ZEB2-AS1, ENSG00000275372, ENSG00000232606, ENSG00000287115, RNU7-2P, ACVR2A, LYPD6, ENSG00000226213, KCNJ3, AC096589.1, ENSG00000289488, ITGB6,
LINC01806, LOC124906148, MTNAP1P1, ENSG00000230918, GCG, ENSG00000224331, SCN2A, AC011303.1, AC009495.2, SCN1A, ENSG00000236107, RN7SKP152, ABCB11, LOC105373742, RPS2P18, LOC100289479, ENSG00000213148, LOC100129456, ENSG00000237617, ENSG00000227180, SP9, RPL21P31, HOXD8, ENSG00000237380, HOXD3,
ENSG00000226363, HOXD1, HAGLR, MIR7704, NRAL, AC074286.1, ENSG00000226273, ENSG00000213069, ENSG00000225808, PDE11A, RNU5E-9P, ENSG00000287149, AC093911.1, ENSG00000213126, ENSG00000226564, MIR4437, ENSG00000289389, CERKL, RNA5SP113, RPL31P15, KRT8P10, ZSWIM2, ENSG00000224063, ENSG00000226553, ENSG00000235616,
AKAP19, MFSD6, AC005540.1, AC067945.4, TMEFF2, PLCL1, AC020719.1, ENSG00000284084, ENSG00000290905, ENSG00000241790, MPP4, CDK15, KIAA2012-AS1, KRT8P15, CD28, ENSG00000223890, CMKLR2, HMGN1P6, RN7SKP260, ZDBF2, ENSG00000237892, AC007879.3, LOC105373854, CRYGEP, ENSG00000229670,
MEAF6P1, ACADL, CPS1, LANCL1, IKZF2, AC079610.1, AC092844.1, LOC102724849, LINC01614, MARCHF4, LOC107985984, SLC11A1, CYP27A1, MIR3131, RETREG2, ZFAND2B, TUBA4A, TUBA4B, AC053503.4, ENSG00000280323, RPL23P4, ENSG00000233868, COL4A4, COL4A3, TM4SF20,
SCYGR10, SLC19A4P, RNA5SP121, ENSG00000229172, PID1, ENSG00000290097, SLC16A14, ENSG00000279964, RNU6-268P, ITM2C, ENSG00000230385, PSMD1, HTR2B, RNU1-93P, SNORA75, SNORD20, ECEL1P2, GIGYF2, KCNJ13, SAG, DGKD, MSL3P1, ENSG00000279809, TRPM8, AC005538.1,
AC097713.1, AC112721.2, MLPH, ENSG00000289261, MIR6811, ENSG00000222449, LRRFIP1, IFT54, AC023787.2, OTOS, AC124861.2, AC124862.1, SNED1, PDCD1, FAM240C, DEFB129, SOX12, TCF15, RAD21L1, ENSG00000234282, AVP, RN7SL555P, SLC4A11, AL109976.1, ENSG00000288577,
ATRN, ENSG00000274949, AL356414.1, ADRA1D, PRNT, AL121890.3, AL121890.4, RNA5SP474, AL118505.1, LINC01751, ENSG00000224711, RN7SL547P, HSPBAP1P1, HAO1, ENSG00000243961, ANKEF1, RPL23AP6, ISM1, ESF1, NDUFAF5, MACROD2-IT1, AL138808.1, SNORD17, PET117, SLC24A3-AS1,
ENSG00000232675, ENSG00000243810, KIZ, RPS15AP1, BBLNP1, AL390037.1, ENSG00000236168, RNU1-23P, GAPDHP53, ENSG00000274173, CST7, ENTPD6, ENSG00000279322, NINL, ZNF337, ENSG00000175170, FAM182A, RNA5SP532, DUX4L37, ENSG00000277112, ENSG00000290900, RNA5SP528, DEFB124, LINC00028, ID1,
MIR3193, PDRG1, XKR7, ENSG00000226239, HCK, RNA5SP482, AL049539.1, AL034550.1, C20orf203, BPIFA4P, SNTA1, NECAB3, AL121906.1, AL356299.2, ENSG00000181741, AL109923.1, LOC124900460, ENSG00000279253, ENSG00000242507, ENSG00000290934, FER1L4, LOC124904972, ENSG00000234274, SLA2, AL034422.1,
BPI, SNORA71A, ENSG00000199691, DHX35, ENSG00000261431, AL023803.3, SNHG35, MIR6871, EMILIN3, AL049812.2, L3MBTL1, GTSF1L, HNF4A-AS1, ENSG00000283440, AL118522.1, PABPC1L, WFDC12, RPL5P2, WFDC10A, WFDC11, PCIF1, AL162458.1, ENSG00000184617, OCSTAMP, GAPDHP54,
RPL35AP, SULF2, ENSG00000234967, ENSG00000289072, AL121888.1, AL137078.2, SNAP23P1, RNU6-919P, GLYR1P1, KRT18P4, ENSG00000231265, RN7SL672P, AL133230.1, RPL29P35, AL109610.1, ENSG00000241721, MC3R, FAM209B, AL109955.2, ENSG00000263453, RAB22A, ENSG00000291067, MIR298, AL132655.2, MIR296,
GNAS-AS1, ENSG00000274491, ENSG00000275069, PIEZO1P1, PHACTR3, ENSG00000176659, ENSG00000228340, CDH4-AS2, SS18L1, LAMA5-AS1, RPL7P3, BX640514.1, ENSG00000277496, COL9A3, ENSG00000236527, ENSG00000225978, HAR1B, ENSG00000274915, MIR3196, SLC2A4RG, DNAJC5, UCKL1, ZNF512B, MIR6813, LOC102724023,
LOC102724159, ENSG00000278678, RNU6-954P, ANKRD20A11P, LOC105377134, ANKRD20A18P, ENSG00000277572, ABCC13, LOC105372738, LOC105369292, CYCSP42, AP001172.1, AF212831.1, CXADR, NCAM2, LINC00515, LINC01697, LINC01695, LOC124905067, LINC00189, ENSG00000156273, ENSG00000174680, GRIK1, ENSG00000229046, HUNK,
AP000317.1, MIR802, RNU6-992P, ENSG00000226054, RPL3P1, ENSG00000233818, HLCS-AS1, TTC3-AS1, ENSG00000231480, LOC101928398, B3GALT5-AS1, DSCAM-AS1, LINC00323, ENSG00000184012, AP006748.1, AP001619.1, UMODL1-AS1, TFF2, RNU6-1149P, AP001628.1, LINC01679, HSF2BP, RRP1B, CSTB, ENSG00000289546

Transcription factor: RELA (RELA proto-oncogene, NF-kB subunit)
